# bifid nose

Organism: Mus musculus
Source: Mouse Genome Informatics, Mammalian Phenotype annotations of single-gene genotypes

visually assessable vertical indentation, cleft, or depression of the nasal bridge, ridge and tip

Genes whose perturbation gives this phenotype (1):
- Tet1 (tet methylcytosine dioxygenase 1): Tet1<tuft>/Tet1<tuft> PMID:26989192

Identifier: MP:0030117
Synonyms: bifid nasal bridge; split nose
Parent terms: is a abnormal nose morphology
